Organism: Mus musculus
Source: miEAA, miRWalk Organs mature

microRNAs (11):
- mmu-miR-155-5p
- mmu-miR-101a-3p
- mmu-miR-122-5p
- mmu-miR-127-3p
- mmu-miR-466l-3p
- mmu-miR-33-5p
- mmu-let-7e-5p
- mmu-miR-146a-5p
- mmu-miR-21a-5p
- mmu-let-7e-3p
- mmu-miR-124-3p

microRNA set: Macrophages
